Organism: Homo sapiens
Source: KEA3, KinomeScan library
Content: kinases bound by a drug in KINOMEscan assays

Kinases bound (258):
AAK1, ABL1, ACVR1, ACVR1B, ACVR2A, ACVR2B, ACVRL1, ALK, AMPK, ANKK1, AURKA, AURKB, AURKC, AXL, BMP2K, BMPR1A, BMPR1B, BMPR2, BRAF, BRSK1, BRSK2, BTK, BUB1, CAMK1, CAMK1D,
CAMK2A, CAMK2B, CAMKK2, CASK, CDK11A, CDK11B, CDK13, CDK14, CDK15, CDK16, CDK17, CDK18, CDK19, CDK2, CDK3, CDK4, CDK5, CDK7, CDK9, CDKL1, CDKL2, CDKL3, CDKL5, CHEK2, CHUK,
CILK1, CIT, CLK1, CLK2, CLK3, CLK4, COQ8B, CSF1R, CSNK1A1, CSNK1A1L, CSNK1D, CSNK1E, CSNK1G3, CSNK2A1, CSNK2A2, DAPK1, DAPK3, DCLK1, DCLK3, DDR1, DDR2, DSTYK, DYRK1A, DYRK1B, DYRK2,
EGFR, EIF2AK2, EPHA1, EPHA2, EPHA3, EPHA6, EPHA7, EPHB1, EPHB2, EPHB4, EPHB6, ERN1, FGR, FLT3, FLT4, GAK, GRK4, GRK7, GSK3A, GSK3B, HASP, HIPK1, HIPK2, HIPK3, HIPK4,
IKBKB, IKBKE, INSR, IRAK1, IRAK3, JAK1, JAK2, JAK3, KC1G1, KC1G2, KCC2D, KIT, KKCC1, KPCD, KPCD1, KPCD2, KPCD3, KPCE, KPCI, KPCL, KPCT, LATS2, LIMK1, LIMK2, LRRK2,
M3K2, M4K1, M4K3, MAK, MAP3K10, MAP3K11, MAP3K14, MAP3K19, MAP3K20, MAP3K3, MAP3K7, MAP3K9, MAP4K2, MAP4K4, MAP4K5, MAPK10, MAPK15, MAPK7, MAPK8, MARK1, MARK2, MARK3, MARK4, MELK, MERTK,
MET, MINK1, MK09, MK12, MK13, MKNK2, MLCK, MP2K1, MP2K2, MP2K3, MP2K4, MP2K5, MP2K6, MST1, MTOR, MYLK, MYLK4, NDR1, NEK10, NEK5, NEK7, NLK, NTRK1, NTRK2, NTRK3,
NUAK1, NUAK2, PAK1, PAK2, PAK3, PAK4, PAK5, PFCDPK1, PGFRB, PI42C, PI4KB, PIK3CA, PIK3CB, PIK3CD, PIK3CG, PIP4K2B, PIP5K1A, PIP5K1C, PKN1, PKN2, PKNB, PLK4, PRP4K, PTK2, PTK2B,
RET, RIOK1, RIOK2, RIOK3, RIPK1, RIPK2, RIPK4, ROCK1, ROCK2, ROS1, RPS6KA1, RPS6KA3, RPS6KA4, RPS6KA6, RPS6KB1, SBK1, SGK1, SGK2, SGK3, SIK1, SIK2, SLK, SRC, SRPK1, SRPK2,
SRPK3, STK10, STK11, STK16, STK17A, STK17B, STK24, STK25, STK26, STK3, STK35, STK36, STK38L, STK39, SYK, TAOK1, TAOK2, TAOK3, TBK1, TGFBR1, TGFBR2, TIE1, TLK1, TLK2, TNIK,
TNK1, TNNI3K, TTK, TYK2, ULK2, ULK3, VRK2, ZAP70

Set: AZD 5438
